# PMC2954312__F2

Organism: Homo sapiens
Source: Harmonizome dataset PFOCR Pathway Figure Associations 2024
Set type: pathway
Association: protein-pathway associations extracted from figures in published literature
Measurement: association by literature curation

Crosstalk between the three distinct oscillators that function in the mouse PSM.(a) Schematic diagram of a signalling and a responding cell in the mouse PSM, detailing cyclic genes of the Notch, Fgf and Wnt pathways (Pathway Figure Optical Character Recognition, )

Genes (15):
- APC (APC regulator of Wnt signaling pathway)
- AXIN2 (axin 2)
- CTNNB1 (catenin beta 1)
- DUSP4 (dual specificity phosphatase 4)
- FGF8 (fibroblast growth factor 8)
- FGFR1 (fibroblast growth factor receptor 1)
- HES7 (hes family bHLH transcription factor 7)
- LEF1 (lymphoid enhancer binding factor 1)
- LFNG (LFNG O-fucosylpeptide 3-beta-N-acetylglucosaminyltransferase)
- NKD1 (NKD inhibitor of Wnt signaling pathway 1)
- NOTCH1 (notch receptor 1)
- NRARP (NOTCH regulated ankyrin repeat protein)
- SPRY2 (sprouty RTK signaling antagonist 2)
- TF (transferrin)
- WNT3A (Wnt family member 3A)

Study: PMC2954312
Link: https://pfocr.wikipathways.org/figures/PMC2954312__F2.html
